DG(20:3n6/0:0/20:3n6)
Homo sapiens, Harmonizome dataset HMDB Metabolites of Enzymes

Link: http://www.hmdb.ca/metabolites/HMDB56321
Set type: metabolite
Association: protein-metabolite associations by manual literature curation
Measurement: association by literature curation

Genes (108):
AGK, AKAP13, ARAF, ARHGAP29, ARHGAP45, ARHGEF2, ARHGEF28, AWAT1, AWAT2, BRAF, CDC42BPA, CDC42BPB, CDC42BPG, CDIPT, CDS1, CDS2, CEL, CHPT1, CIT, DAGLA, DAGLB, DEF8, DGAT1, DGAT2, DGAT2L6,
DGKA, DGKB, DGKD, DGKE, DGKG, DGKH, DGKI, DGKK, DGKQ, GAL3ST1, GMIP, KSR1, KSR2, LIPC, LIPE, LIPF, LIPG, LPL, MOGAT1, MOGAT2, MOGAT3, MYO9B, PCYT1A, PGS1, PITPNM1,
PLCB1, PLCB2, PLCB3, PLCB4, PLCD1, PLCD3, PLCD4, PLCE1, PLCG1, PLCG2, PLCH1, PLCH2, PLCZ1, PLEKHM1, PLEKHM3, PLPP1, PLPP2, PLPP3, PNLIP, PNLIPRP1, PNLIPRP2, PNLIPRP3, PNPLA2, PNPLA3, PNPLA4,
PRKCA, PRKCB, PRKCD, PRKCE, PRKCG, PRKCH, PRKCI, PRKCQ, PRKCZ, PRKD1, PRKD2, PRKD3, RAF1, RAPGEF2, RASGRP1, RASGRP2, RASGRP4, RASSF1, ROCK1, ROCK2, SGMS1, SGMS2, SLC27A1, STAC3, TNS2,
TRPC3, TRPC6, TRPC7, UNC13A, UNC13B, UNC13C, VAV2, VAV3
